Organism: Macaca mulatta
Source: Gene Ontology annotations
Aspect: biological process
Evidence codes: ISS sequence or structural similarity

Genes annotated directly (1):
- MTSS1 (MTSS I-BAR domain containing 1): involved in, ISS

GO term: epithelial cell proliferation involved in renal tubule morphogenesis
Any epithelial cell proliferation that is involved in renal tubule morphogenesis.
Identifier: GO:2001013
Parent terms: is a epithelial cell proliferation; part of renal tubule morphogenesis
